CCDC116 (Homo sapiens): relations recorded in MSigDB transcription factor motif sets

CCDC116 has its expression controlled by FOXC1; NF1; POU2F1.